Organism: Homo sapiens
Source: GenCC gene-disease validity submissions

Genes (1):
- NDUFA10 (NADH:ubiquinone oxidoreductase subunit A10): strong (autosomal recessive, Labcorp Genetics (formerly Invitae)) PMID:21150889 PMID:22200994; strong (autosomal recessive, G2P); strong (autosomal recessive, PanelApp Australia) PMID:21150889 PMID:26741492

Disease: mitochondrial complex I deficiency, nuclear type 22
Identifier: MONDO:0032626
